Integrin alpha-4/beta-1 (ITGA4/B1)
Therapeutic Target Database, clinical trial target

Gene: ITGA4-ITGB1
Synonyms: alpha(4)beta(1) integrin; Alpha 4 beta 1 integrin
Class: Integrin
Function: Integrins alpha-4/beta-1 (VLA-4) and alpha-4/beta-7 are receptors for fibronectin. They recognize one or more domains within the alternatively spliced CS-1 and CS-5 regions of fibronectin. They are also receptors for VCAM1. Integrin alpha- 4/beta-1 recognizes the sequence Q-I-D-S in VCAM1. Integrin alpha- 4/beta-7 is also a receptor for MADCAM1. It recognizes the sequence L-D-T in MADCAM1. On activated endothelial cells integrin VLA-4 triggers homotypic aggregation for most VLA-4-positive leukocyte cell lines. It may also participate in cytolytic T-cell interactions with target cells.

Drugs by highest clinical status
Phase 3: AJM-300 (modulator)
Phase 2: R411 (modulator); CDP323 (modulator); Firategrast (modulator); TRK-170 (modulator)
Phase 1: HMR-1031 (modulator); BIIB107
Discontinued in Phase 1: TR-14035 (modulator)
Terminated: CY-9652 (antagonist)
Investigative: TCS2314 (inhibitor)
